Phenotype: sympathetic neuron
Species: Danio rerio
Database: ZFIN single-gene phenotypes, by affected structure or process
Description: Sympathetic neurons are part of the sympathetic nervous system and are primarily adrenergic producing the neurotransmitter noradrenalin along with other neuropeptides.
Identifier: ZFA:0005777
Parent terms: is a autonomic neuron; part of sympathetic nervous system
Aspect: zebrafish anatomy

Genes whose perturbation gives this phenotype (1):
- foxd3 (forkhead box D3): (absent) WT + MO3-foxd3 ZDB-PUB-071219-5
